Transcription factor: NR5A2 (nuclear receptor subfamily 5 group A member 2)
Species: Homo sapiens
Database: ChEA3 tissue library, retina
Content: genes co-expressed with the factor in samples of this tissue

Co-expressed genes (300):
MTCO3P7 MTATP6P7 MTATP6P4 ICAM2 WDR87 HEMGN ADCY10 MAB21L4 IL23R MTCO1P51 LRTM3 MTND2P6 MTND6P17 WDR93 LCP2 SRARP TAL1 SMR3A PECAM1 SLC17A4 GMFG ERG MTND4P4 OR10H4 ANKRD20A8P
CXCL9 MTND6P7 AC018717.2 TAF1L RP11-339A11.1 BCL6B HNRNPA1P24 TCHHL1 MOBP UBTFL1 KRTAP21-1 CD34 MTND6P16 MTND1P15 MTND2P20 BMS1P17 MTCO2P5 ADGRE4P PEX12P1 CYP2C9 MTND4LP5 DRC5 MTCYBP17 RP11-78H18.2 OAS2
LMO2 OR2T27 OR11J5P TRBV29-1 RP11-483E23.2 MYCT1 RPS4XP5 PATE1 ARHGEF15 RP1-217P22.2 PRKCH TNIP3 ZFP36 MTND5P16 MTND2P32 MTND4P34 OR13C7 AC008565.1 OR8K1 MTND1P2 TARDBPP1 IL2RG SIGLEC17P MTND1P28 LGALS14
ECSCR OR2T5 RP11-813B8.1 CD40LG MTND4P8 IFNW1 RP11-455G16.1 SIGLECL1 IGHV3-50 CD93 RP4-569D19.5 SSX2 NOS3 KRT76 MTND5P10 GPR4 CNR2 MTND2P23 WARS2P1 RP11-47I22.4 GOLGA6L22 CD84 SPATA31D2P BCORP1 SLAMF6
SHROOM4 DEFB132 OR4P4 ZNF366 TPTE2P6 CYP4F8 CUL4AP1 MTCO3P38 DNAJB8 RP5-908D6.1 MTCO3P13 LMNTD1 RP11-526A4.1 RP11-61D1.3 ERICH3 MAB21L3 RP3-393P12.1 VSIG1 RAB9AP5 RP1-274L7.4 MTCYBP27 THAP12P9 KRTAP5-11 CYP4F11 SIRPB1
ADGRF5 BMS1P8 SMIM35 FMO5 OFCC1 SPTA1 ARHGAP15 MTND1P3 HTN3 EIF4BP4 MTND1P16 JAML TRPM8 PATE4 SLFN12L ELMO2P1 MROH2B C16orf54 MTND3P22 EPS15P1 MCOLN2 AC073135.3 AL138479.3 HTN1 ST8SIA6
MTCO2P21 MTND4P1 GYPA HNRNPA3P13 RP11-40H19.1 RP11-167N24.3 TMCO5B IFI27 MDH1B NF1P1 OR52J3 IRAG2 TNFRSF9 OLA1P3 PAX1 YPEL5P1 RP11-35D5.4 RP11-386I23.1 SLC27A5 SULT2A1 TPTE2P2 GLIPR1L2 RP11-698E18.1 FAM216B GPX5
ATP1B4 CARM1LP WFDC12 BPIFA1 AC026150.6 CLEC4E RP11-597K23.1 TPO OR2T34 OR12D3 AKR1B15 GFI1B RNASE9 OR52U1P RP11-638L3.4 MTND4P5 LCT RP11-749H20.3 CDH5 FGD5 RP3-407E4.3 SGPP2 NXPE1 XXBAC-BPG13B8.11 EPPIN
MTND5P3 EMCN MTCO1P47 IL2RA AC009313.2 FCGR2C ACTR3BP2 RP11-65B23.3 HNRNPA3P8 TRIM51 MTCO1P43 GIMAP8 TAT RP11-480G7.3 NOSTRIN KIR2DL4 CEACAM8 RP11-638I8.1 DNAH8 KCNE4 RP11-44F14.1 MUC17 MTCYBP16 GSTA12P DYNAP
ANXA13 OFD1P12Y FSIP2 CYP2B7P CFTR ABCA9 LPA OR5G4P MMRN2 SLC13A1 FCRL5 ANKRD26P1 OR4C10P LCE6A OR4M2 TPRXL PRSS3P2 IGHV3-16 ATP9B MOSPD2 RP11-692C24.3 OR9L1P RP11-338I24.1 AL356289.1 RP11-325K19.3
SPATA6L SULT1B1 OLR1 SHC4 MTND6P1 IGHVII-51-2 GIMAP4 FGR HLA-DQB1 PADI6 OR1S2 AC007274.2 MTCO3P4 OSTF1P1 IGHV3-32 ZNF200 RP11-5P18.3 KIF18BP1 RP11-118B18.3 AP001342.1 CTC-281F24.3 GADL1 CD1A AP005901.1 TRAF3IP3
IGHVII-40-1 RP4-701O16.5 OR11J2P GBP4 OR2Y1 TBC1D8B CCDC169 OR2G3 IGHV3OR16-12 SERTAD4BP AC079248.1 OR2W1 OR1AB1P C4BPB OR52J1P LDHAL6CP AC069542.1 MS4A6A RP11-186O14.7 SLC25A36P1 LL22NC03-23C6.15 TRIM60P5Y MTATP6P19 FYB1 KLF18
